Organism: Mus musculus
Source: miEAA, miRTarBase mature

microRNAs (1):
mmu-miR-223-3p

microRNA set: Cckbr
